muscle tissue development (GO:0060537)
Drosophila melanogaster, FlyEnrichr library GO Biological Process GeneRIF Predicted zscore

Set type: genes predicted for the term from their co-expression with genes already linked to it

Genes (52):
ct, rho, salm, nmo, sgg, AstC-R2, TkR86C, side, Sema1a, Galphao, ctp, tara, shakB, tow, robo2, ab, hbs, drl, sli, Ten-a, pan, Rbfox1, Dscam2, sdt, hth,
robo1, Rab3, ths, TBPH, Met, emc, dally, fred, Syt4, Syx1A, RabX4, noc, rg, Nrg, Mmp2, Toll-6, Nlg2, trn, nkd, Pvf3, sca, comm, tutl, kn, grn,
AGO1, elav
